lysophosphatidic acid acyltransferase activity
Aspergillus nidulans FGSC A4, Gene Ontology annotations

Catalysis of the transfer of acyl groups from an acyl-CoA to lysophosphatidic acid to form phosphatidic acid.

Identifier: GO:0042171
Synonyms: LPAAT activity
Parent terms: is a lysophospholipid acyltransferase activity
Child terms with annotated genes: 1-acylglycerol-3-phosphate O-acyltransferase activity (2)
Aspect: molecular function
Evidence codes: IBA biological aspect of ancestor

Genes annotated directly (3):
- ANIA_02720 (alpha/beta fold hydrolase): enables, IBA
- ANIA_04046 (putative alpha/beta hydrolase): enables, IBA
- ANIA_07233 (alpha/beta fold hydrolase): enables, IBA

Further genes annotated to more specific terms (2):
ANIA_06530, ANIA_06139
